Organism: Homo sapiens
Source: CellMarker 2.0
Tissue: Epithelium
Condition: Lung Carcinoid

Marker genes (1):
- INSR (insulin receptor): experiment (PMID 35262195)

Cell type: Endothelial cell, Epithelium, Lung Carcinoid
Cell Ontology: CL:0000115
Papers: The single-cell transcriptional landscape of lung carcinoid tumors. International journal of cancer 2022 (PMID 35262195)
